Organism: Homo sapiens
Source: Probes & Drugs

Targets (24):
- ABL1 (ABL proto-oncogene 1, non-receptor tyrosine kinase): inhibitor; biochemical pActivity 9.7
- BRAF (B-Raf proto-oncogene, serine/threonine kinase): biochemical pActivity 7.64
- CCNE1 (cyclin E1): biochemical pActivity 8.19
- CDK2 (cyclin dependent kinase 2): biochemical pActivity 8.19
- EGFR (epidermal growth factor receptor): biochemical pActivity 6.38
- EPHA2 (EPH receptor A2): inhibitor; biochemical pActivity 9.22
- EPHA3 (EPH receptor A3): inhibitor; biochemical pActivity 8.92
- EPHA7 (EPH receptor A7): inhibitor; biochemical pActivity 8.38
- FGFR1 (fibroblast growth factor receptor 1): biochemical pActivity 8.74
- FGFR2 (fibroblast growth factor receptor 2): biochemical pActivity 8.82
- FGFR3 (fibroblast growth factor receptor 3): biochemical pActivity 7.98
- FGFR4 (fibroblast growth factor receptor 4): biochemical pActivity 7.47
- FLT1 (fms related receptor tyrosine kinase 1): biochemical pActivity 8.28
- FLT3 (fms related receptor tyrosine kinase 3): biochemical pActivity 8.42
- FLT4 (fms related receptor tyrosine kinase 4): biochemical pActivity 8.59
- JAK1 (Janus kinase 1): biochemical pActivity 7.26
- JAK2 (Janus kinase 2): biochemical pActivity 6.27
- JAK3 (Janus kinase 3): biochemical pActivity 7.24
- KDR (kinase insert domain receptor): biochemical pActivity 8.64
- PDGFRA (platelet derived growth factor receptor alpha): inhibitor; biochemical pActivity 8.89
- PDGFRB (platelet derived growth factor receptor beta): biochemical pActivity 8.59
- RET (ret proto-oncogene): inhibitor; biochemical pActivity 9.7
- SRC (SRC proto-oncogene, non-receptor tyrosine kinase): biochemical pActivity 8.4
- TEK (TEK receptor tyrosine kinase): inhibitor; biochemical pActivity 8.66

Compound: PMID21561767C8h
